# Tal1::Gata1 (mouse)

Organism: Mus musculus
Source: Enrichr library TRANSFAC and JASPAR PWMs
Set type: genes with a predicted binding motif of a transcription factor near the promoter
Resource: http://jaspar.genereg.net/html/DOWNLOAD/

Genes (18):
Snord116, Serpinb9f, Dnajc10, Atp6v0a2, Rn4.5s, Prss35, Arnt2, Vamp7, Grk5, Ccl28, Fcf1, Snord116l2, Shank3, Dhx8, 4930526I15Rik, Gm2a, Mucl2, Snord116l1
